hypersensitivity reaction type iv disease
Homo sapiens, Harmonizome dataset DISEASES Text-mining Gene-Disease Association Evidence Scores

Set type: disease
Association: gene-disease associations from automated text-mining of biomedical literature
Measurement: association by text-mining

Genes (443):
ACE, CD4, BTNL2, LYZ, CD79A, SMUG1, TNF, CASP10, IL2RA, TNFRSF1B, ANXA11, HLA-C, IFNA1, NOD2, IL1RN, ALB, IL2, IGHV1-2, IL1B, HLA-DRB1, PTH, CXCL10, FASLG, CHIT1, CD68,
HLA-DPB1, C10orf67, NELFCD, CD81, SH2D1A, CD27, CXCR3, FN1, HLA-DQB3, IL18, IL6, ALPP, MAG, ALPG, ALPL, SLC3A2, TNFRSF21, RBM12B, CD5, NOD1, IFNA2, BEND6, KIAA1586, HLA-DRB4, CXCL9,
NT5C, B3GAT1, CCL16, CRP, CCL3, GNG8, SCGB1A1, ICAM1, HLA-A, B2M, MUC1, CXCL11, CCR5, OAT, HLA-DQB1, TGFB1, VEGFA, IL10, REXO1L1P, DCXR, MRAP, CYP27B1, ADA, TSLP, FOXP3,
HLA-DRB5, TRAC, CCL2, ITGAM, OTUD1, POMC, CD69, BTNL8, BTNL3, MIF, TNFSF13B, CD80, CCL13, CD19, IGLV1-40, PRTN3, SST, CSF2, CCDC88B, ACP3, TNFRSF1A, IL1A, CCL18, FADD, ITGAE,
FAS, CASP8, CR1, ORM1, CD276, NCAM1, CXCL8, CCR2, PTPN23, SPP1, IL12RB2, IFNGR2, IGLV1-44, ITGAL, LTA, CD86, PRF1, IFNA10, LCK, TLR2, HLA-DQA1, IGKV3-20, PCDHGC3, C3, BBS2,
TRIM21, ZNF451, SFTPD, AVP, HP, TFRC, HPR, HLA-B, PTHLH, TLR9, IGKV1D-42, S100A9, IGLV7-43, CCL17, PLA2R1, VDR, RIPK2, CD163, TLR4, BTNL9, SELL, STAB1, KRAS, PSMB2, SEMA4A,
IFNG, HLA-DMA, KNG1, ANKRD42, MCEE, ACTB, SERPINA1, CCL4, FCRLA, MMP7, FKBP1C, PPP1R15B, MPO, PSMD2, MMP1, GALK2, ACTG1, MKI67, IL12RB1, ADAMDEC1, DPM2, CTSK, SPPL2A, SAA2, YIPF4,
MRC1, CXCR6, CD28, CTLA4, FCRL5, TF, CD83, HSPA1L, CEND1, FUT9, PRKCD, CXCL5, RAF1, CCL20, DHODH, PDGFB, ACTA1, HDAC11, HSPD1, TMSB15A, IL7R, NFATC2, IFNB1, SOS1, APOH,
GOT1, NCF4, MST1, VTCN1, TNC, CD22, ITGA4, SLC35B4, IL15, IL4, IGF1, GOT2, CD40LG, SAG, LRBA, STAT1, PNMT, RPL32, CD34, S100A12, IGHV3-9, CCL15, CXCL16, PRDX1, IL1R1,
F3, TCHH, IL22RA2, GRP, FSCN3, UACA, F8, CALCA, IL31RA, CCL19, LCP1, PIGM, CP, FTL, FTH1, UNC13D, SAA1, HSPA4, NDUFB9, FSCN2, ITK, MT1H, TIMP1, PPT1, NLRP3,
GGT1, IFNA17, CCL5, FABP4, MMP9, MALT1, HBA2, LEFTY1, PLG, FLT1, TNFSF8, C9, WAPL, WARS1, FUT4, SLC5A8, CBLIF, CXCR1, MYD88, NRAS, SEMA7A, AURKC, HRAS, FEV, LAMP3,
TMPRSS13, CMA1, DCD, CST7, SERPINA2, SHKBP1, GYPA, CA5B, KLRG1, ADK, AQP5, CCR8, IL32, EOMES, NCOA1, MAGEE1, FCRL4, AGL, JUP, PDZK1IP1, TLR8, IFNE, AIRE, EFS, CLTC,
TNNT2, TECR, TREM1, MCAT, BCL2L11, SLAMF6, GADD45G, ADIPOR2, SLC28A1, ANG, KLF10, BHLHE40, XCL1, FSCN1, TCN1, CD8A, MIRLET7D, FCGR2B, MIR26B, MECOM, CDR2, PIDD1, GADD45B, HBA1, TNFRSF25,
GLS, SERPING1, SOX5, WIPF2, PIGN, OPTN, OLFM4, ANGPT2, ANGPT1, CCR6, MLLT3, CD1A, RAB27A, MYRF, ITGA5, CD14, TAF1, MADCAM1, ALYREF, MASP1, CXCL13, ENO1, SLAMF1, CFP, BCR,
CAND2, GLI1, H2AC14, H2AC7, C5AR1, H2AZ2, H2AB2, H2AB1, CEACAM8, MACROH2A2, H2AJ, H2AC12, CD8B, MAD2L2, HECA, H2AC17, HM13, BTK, H2AC4, H2AC8, CD55, FCGR2A, IFNL3, H2AC11, GREM1,
FCGR1A, FCGR3B, NAIP, MACROH2A1, SLC35B2, CCL25, C1R, GLS2, LAG3, MGP, BIRC3, CD59, MS4A2, PDGFA, MRI1, WDR11, CASP4, BCL10, CARD17P, HBE1, F12, CFI, DDR1, CABIN1, RORC,
LGALS3, CCL4L2, FGR, CD177, ADAM9, CCL4L1, CCL24, CCR3, TTR, PIGA, RO60, BAG2, UBR5, LRRC32, CDSN, NDUFA5, ELANE, DEFB1, ORM2, CD48, RGMA, P2RX7, LPP, MUSK, ATN1,
HYLS1, CCL21, PRDX5, GPS1, BIRC2, TNFRSF11B, CASR, IL16, GADD45A, PORCN, SHOX2, FCGR3A, CD1C, SLC11A1, ANPEP, EIF4E, IL12B, PMP22
